Organism: Mus musculus
Source: Alliance of Genome Resources disease annotations
Evidence codes: IEA electronic annotation

Associated genes (1):
- Rpl35 (ribosomal protein L35): implicated via orthology, IEA based on RPL35 (Hsa)

Disease: Diamond-Blackfan anemia 19
A Diamond-Blackfan anemia that has material basis in heterozygous mutation in the RPL35 gene on chromosome 9q33.3.
Identifier: DOID:0111886
Synonyms: DBA19; RPL35-RELATED CONDITION; RPL35-related Diamond-Blackfan anemia
Parent terms: is a autosomal dominant disease; is a Diamond-Blackfan anemia
